Cell type: Antigen-presenting cell, Bone
Species: Mus musculus
Database: CellMarker 2.0
Cell Ontology: CL:0000145
Papers: Heme-stress activated NRF2 skews fate trajectories of bone marrow cells from dendritic cells towards red pulp-like macrophages in hemolytic anemia. Cell death and differentiation 2022 (PMID 35031770)
Tissue: Bone
Condition: normal

Marker genes (2):
- Ccr7 (C-C motif chemokine receptor 7): experiment (PMID 35031770)
- Cd83 (CD83 antigen): experiment (PMID 35031770)
